Organism: Homo sapiens
Source: Harmonizome dataset JASPAR Predicted Human Transcription Factor Targets 2025
Set type: transcription factor
Association: target gene-transcription factor associations predicted using known transcription factor binding site motifs
Measurement: association by computational motif search

Genes (1338):
H4C15, SLC39A13-AS1, H3C7, PCGF3, SPDYE8, MAP1LC3C, FAM25G, CD52, DEFB119, ATP6V1G3, ARL9, CRCP, TMCO2, SH3BP5, HSD17B3, PTPRA, SPATA17, CDPF1, GORAB, CRIPTO3, MED25, OR11H4, RGS18, FMO4, H3C13,
TRIM51, KNL1, COPS2, FSD1L, WDR70, NLRP4, OR5C1, MRPL13, RRAS2, APOH, CAPN1, RCCD1, ZNF843, DCAF10, UFC1, CDK12, RPS9, VN1R5, ZNF83, RPP14, HTD2, GABRR3, TRIM43B, OR12D2, TRIM64,
SPDYE18, PCDHB11, PCDHGA6, DDI2, EVA1A, ACTR3, PRAMEF26, VPS72, CCL18, ULBP2, CTSC, TLN1, DUSP14, RRAD, SEC23A, CREB3L4, RAB37, F11R, GRIK5, MAGEB16, CHD9NB, GALNT6, VRK1, SNRPE, SELENOT,
PGK2, SYT12, RNASE6, KRR1, TRIM49B, HYPK, KLRC4, H2AC11, LRRC28, FASN, KLKB1, TMOD1, OR10H2, THOC3, LOXL1, DSCAM, ZACN, UBAP1L, BPNT1, RBMS3, OR6N2, ACKR4, GNL2, KLRC3, RPL23A,
MBD4, MIA3, RSL24D1, TTC24, CDC42EP1, FANCG, CTSB, NEIL1, TRAPPC8, EFHD1, TPSB2, FZD9, EXOSC3, GLT6D1, SMG8, MMP12, SLC27A1, SLC44A5, MLST8, MBLAC1, UQCRC1, OR4N2, SPAG4, CCDC200, CARHSP1,
GTF3C6, NOP2, ZNF212, ITIH1, RAB26, PKD1L2, ADCK1, GTF2E2, EPB41L1, CORO7-PAM16, MAVS, AADACL2, MAP1LC3A, ZSWIM1, GPATCH1, TLCD3B, TEX13D, RLF, GABPB2, GLTPD2, CDC42SE1, APOL5, LGALS3, ZNF157, ZNF154,
SPDYE11, PRICKLE3, CUTC, PIGL, RPL11, SPDYE17, TAF1L, MAGIX, SPDYE12, SORBS3, TMUB2, KLK13, NMRK2, BTN3A1, IFIT3, PRKCG, TARM1, TNPO2, MESP2, PHGDH, MCF2, PLOD1, ZNF534, OR14A16, VPS37B,
ALG13, PRDX4, ATMIN, ASCC1, ATP1B2, IL22RA2, WDR82, ATP6V1B2, ZNF254, LECT2, UBTFL1, SRGAP2, IGFLR1, FAM240A, FRAT1, SLC14A2, DYTN, ISY1-RAB43, ASB18, ENTHD1, TVP23C-CDRT4, TMA7, BRSK1, CELA2A, FPGT-TNNI3K,
TMIGD1, ZNF229, UTP11, SANBR, IHO1, COPS5, RFX2, PPP5C, COMMD3-BMI1, BRS3, TIMELESS, ZNF500, CUL5, ZNF575, SPDYE16, ZNF444, GET1, MRPS17, DDHD2, SUCNR1, NPFFR2, ERMAP, BRWD1, PLBD2, MED9,
RHOJ, SMCO2, HSPBAP1, RRP12, RGPD2, GPHB5, OR1L1, MFAP5, PGAM4, PLIN2, RBM17, BBC3, OAS2, BDP1, IFNL1, LEKR1, RPS27A, COMMD3, PIMREG, CFAP300, IST1, MTG1, CEP76, OTOGL, PRDX1,
WFDC11, PFKFB3, THEMIS, WDR88, SYCP2, ALG10B, PRDM7, CLCN6, PI16, HCLS1, NEK2, PRSS58, ARHGEF9, FAM110A, THSD4, HECA, UGT2A3, DEFB104A, NOCT, GASK1B, CDH26, DNAJC15, STEAP1, OR8S1, HTR3E,
PROC, SIDT1, COL14A1, TSLP, SRRM1, KCNH5, SYTL1, SLC28A3, AGTR1, DTX4, CTSS, EIF4EBP2, SPINT1, PRDM1, OR2T5, SUGCT, KCTD18, MPLKIP, MRLN, ZSCAN4, OR6C74, SCLY, PAFAH1B1, SP8, LARP7,
NDUFA1, CD207, OR4F15, PRKAG2, LIPC, LIPF, UBXN4, RNF113A, CLEC17A, TRIM49C, BCL11B, TMOD4, POGLUT3, EPB41L5, SAMSN1, SH3BGRL, S100Z, RAP1B, TANK, DHX34, XCL2, SLC5A7, MIER3, COX7A2, ESM1,
ZMYM4, CSN1S1, BUB1B-PAK6, LOC107985101, CFH, UBXN11, CXCR6, BFAR, UBE2D2, HSPB3, ARHGEF2, PBX4, TMEM71, TDRD5, TBX22, ANAPC16, SELENOP, CHMP5, TTC23, CYP3A5, DAZL, RNF150, SPSB1, ABHD14B, GPX2,
VIRMA, OPN1SW, OIT3, CDV3, ESPL1, SOCS4, RAB33B, CCL13, HEPN1, PDE8B, PRAMEF5, RPL15, ST6GALNAC5, GON4L, ARR3, REG4, SUPT5H, ABCG1, AKR1C4, RPS16, SNX24, RNF26, THBS2, IRAG2, RABL3,
SLC26A11, TAFA4, CNPY1, EIF2S3B, OR56B2, VMP1, PFKM, CHPT1, PTCHD4, RABGAP1L, TSLIG1, CCNB1IP1, UCK2, TMCO1, HIVEP1, RNF180, STX17, ASB11, GLB1L3, BRDT, AMBN, LRIT3, BICRAL, SPPL2C, RPL29,
GPX3, AGXT, UBA5, LAS1L, OR51L1, CORO1C, SCAMP4, DHRS11, TLR10, DDX50, BFSP2, SNAP23, ZNF106, MS4A6E, LIPI, ZSCAN5C, CCDC77, GOLPH3L, KDM5A, IFT122, TPH1, ATXN3L, SOX15, GKAP1, VPS33A,
MAP1S, NDEL1, COX5A, KLHL12, WDR13, GSC2, SEC14L2, EVPLL, ODF4, CLEC4C, POLR3E, RPL5, PRAMEF14, DGCR8, NANOGNB, KCNS1, PSMD8, RPGRIP1L, ERICH5, ATP6V0A2, PLA2G4C, SCGB2A1, TAF5, ALAD, SUN3,
CARNS1, PEX11A, LIMK1, ZNF292, RBM8A, TARDBP, MEIOB, CD37, TMEM39B, OR4D9, CAMSAP3, MUC20, RLN3, ZBED11, NAA16, HAUS1, SCARB1, G3BP2, SLC35G6, PPP1R9B, NPPC, AKAP14, PARP9, FFAR2, PPP1R15A,
RPS15, COX6B1, PPP4C, AMHR2, DEDD2, RPL14, ABHD13, LAP3, WDR93, DDIAS, ATCAY, SPCS1, FKBPL, EIF4B, GIPC3, ATP5F1A, CFAP418, PRAMEF13, ZNF723, TUBB8B, SNORC, RLIG1, SMIM47, GNG14, CCDC174,
DDIT3, PCSK4, LAMB1, MCCC1, CALCOCO2, BLOC1S1, PDP2, GSTA5, RNF207, ITGB4, NEIL2, VSTM1, STIM1, CFAP47, NFKB2, KCNN1, SERPINA3, AAR2, GTF3C1, F2RL2, KAZALD1, LYG1, ATIC, ZNF3, ANKLE1,
AKR1B10, FNDC9, FDCSP, SMOX, SPACA5B, REEP6, UBOX5, PM20D1, IL32, GPR171, EI24, CYSRT1, SERHL2, ZC4H2, SCAP, IKZF2, TCEAL7, ITGB1BP2, ATG101, NUDT19, DPPA3, CPSF2, FRRS1, TMEM74, ZNF234,
TAS2R8, GRIA2, ASB16, ELSPBP1, NME2, CPNE2, CTHRC1, CD200, OR7A10, ADGRE2, SACK1A, NPM1, ECSIT, RBM19, UPK3B, LURAP1, SRSF9, SCARA3, NDUFS3, GGTLC1, UNG, ARHGAP8, STXBP1, FURIN, CCR2,
TSPO2, SASH1, FMR1NB, PNPLA3, SYT16, TAF13, PELI2, TRIM38, KLB, SRGN, PSPN, MEAK7, SLC49A4, HEXD, TMEM94, TMEM268, GASK1A, MCTS2, SPMIP5, GSDMC, GPATCH2, RNGTT, HMGB4, CYP2D7, DCN,
LRRC37A3, HMBS, RPGRIP1, ITGB5, ZYG11B, CDCA4, MYADM, RRH, SLC29A1, TMED2, LHFPL5, CXCR1, HDAC1, EXTL3, ANKAR, PLAU, SMAD3, CCDC159, ATP6V0A1, LGALS3BP, ZKSCAN4, ACSM5, LPO, MAP4K2, MAST2,
KRTAP5-2, PRR27, CSNK2A3, CLCN3, MPZ, SEC24A, LCN12, OR13C8, ECHDC1, SLC39A5, MED11, KCNJ6, IFI44L, TM4SF20, KRT24, CEP290, SMUG1, TMTC3, DCAF4L1, DIS3L, MTBP, SLC26A7, ZNF492, INHBC, ZNF583,
MOSPD3, PCDHA6, CCDC18, OR4F3, NAA35, L1TD1, RFXANK, ASIC5, ZNF609, RBL2, OTOA, PLPP6, SNU13, ILRUN, SVBP, GARIN1A, DEFB131A, CFAP73, WASL-DT, SPATA31H1, CIROZ, SPMIP11, EVI2B, FBF1, NXF2B,
THRB, RGS4, CTSK, SPANXA2, FBXO40, SNAPC2, TRIM58, TRIM56, PDXDC1, MCM8, ZNRF2, YEATS2, OCRL, CCL27, ZNF365, FICD, LETMD1, CLK4, PISD, CANX, LPAR6, NCAPH, DCAKD, MSH4, PIAS2,
GLRA1, PADI3, PFAS, GALP, CNTN2, RTEL1, RAMP2, ECHDC2, TMC1, GID8, GRPEL2, IL2RG, TRIM48, ZNF616, HERPUD1, FBXO6, SIRT4, PHKG2, ZNF718, TYRP1, ZNF100, MRPL50, ABHD16B, SUZ12, USP26,
SPANXB1, KRTAP10-11, TMEM14A, SRR, NCAN, GNAI2, CCDC12, NIPA1, POLR2G, RERE, PAK1IP1, ZNF253, CDSN, CLDN23, PPP2CB, ZNF124, MSH6, SLC35A3, VDAC2, COMMD9, STMN3, OR51E1, NIPSNAP2, SEPTIN2, MYOCOS,
PLAAT2, RPSA2, RSPH9, NCOA7, NRDE2, AEBP2, ZNF784, RAD51B, PLBD1, ATAT1, SRRM5, ARHGEF6, SIL1, MIS12, VIPR1, NEUROD2, CNDP1, NDUFB4, ZNF260, FBXO4, MFAP2, RPL13A, APLF, NCMAP, ARHGEF7,
MIB2, LRIT2, RERG, TLR4, ST3GAL4, ITPR1, DLK1, LTA, KDM4B, FDXACB1, NBDY, CIMIP2A, CHST5, G3BP1, EEF1A1, SPRR3, CHST11, NRIP3, IL1A, HSD17B6, MCTS1, KIF7, DDB2, ZNF706, LLGL1,
TMEM102, SRGAP2C, MRPS23, NBPF8, SERPIND1, SFI1, PRPF4, BAG2, FUT3, APOL6, LAMP1, MIPOL1, PSMA8, SLC22A5, ADAM20, CDC26, KCNK18, TMEM8B, HIGD1B, PCDHGA11, FAM161B, HFM1, CEP55, PRDM10, COQ6,
ERLIN2, BCHE, NQO1, SMCR8, NDUFA2, CROT, NNT, SLC15A2, FAM3C, LMO3, ATXN7, TGIF2LY, TGIF2LX, PDIA5, FAM90A26, SRPX2, LYRM2, PIGU, NRN1, SLC22A14, OR2A5, PTPRC, MRPL4, ZNF572, PLCB1,
RGS20, HSDL2, ARHGAP15, TAS1R2, FYTTD1, INSIG2, CACHD1, ELAPOR1, HIKESHI, CFAP276, SPMIP8, OR1S1, TBKBP1, INSL4, KCTD16, OR4K13, SIRPA, NRIP1, TBC1D12, PHC1, TULP2, EIF3C, SMIM10L1, DHX35, MYL4,
TTC1, PIKFYVE, GNAL, FAM229B, KRCC1, TM4SF1, DYRK1A, IDH1, CSRP1, OR1Q1, FEZ2, OR8D1, IFNL2, RPN2, SLC2A2, OR6F1, RAD17, ZNG1F, MIURF, SAGE1, PTPMT1, SLC17A2, IFT81, PDPN, MLIP,
SERPINA9, CBX3, TADA1, KXD1, UHRF2, ACOX3, RAI1, CPM, SMARCE1, DCAF8L1, EPN2, SLC51B, ATP6V0D2, RNF141, KRTAP9-7, IL17D, ARL4D, COPB2, ZNF30, ABCA4, MPP4, CCDC136, CHD9, BCAT1, OR2G6,
NPIPA2, NPIPA3, ZGRF1, COX11, SLC3A2, RPL30, MOAP1, PIBF1, DENND5A, KCNJ5, KRT25, NCF1, RPAP1, AP4S1, CD163L1, AIG1, MAGEA1, OR5B12, CARD16, STK17B, CD9, TAS2R3, CDK5RAP1, MLPH, GGACT,
STXBP4, CFTR, ESRP2, CYP2S1, STON1-GTF2A1L, DLK2, SPC24, ENKUR, SPRR2F, CTDSPL2, PHF24, LYSET, SMIM31, VCF1, EVI2A, TSR2, OR5W2, PSKH2, UTP14A, HTATIP2, HTR1F, KDM8, ARL2BP, DEFB107A, CLDN25,
CHRFAM7A, OMG, NAV3, CCNJ, TARBP2, SPTLC1, TMEM156, LYZL4, ADRA1B, LANCL2, CRELD2, NLRP8, MMRN1, QRSL1, NT5M, TBC1D22B, RTN4IP1, TMEM214, TLK2, RPL26L1, SLC5A11, OR13D1, TCAF1, COA4, ABCF3,
SLC25A43, CABLES1, PAAF1, PTX3, FMNL1, IPO11, CISD1, TEK, SPDYA, CCR5, AP3B1, ARPC3, IMPG2, SMPX, ZNF225, TIA1, CLDN10, IFNA16, PCDHGA9, H1-4, VPS50, NOPCHAP1, VXN, NSRP1, HLA-DQB2,
FCER1G, ZNF300, IL18RAP, FBXO10, TM4SF19, GPR65, APOBEC2, ACY1, ZNF426, PRIMPOL, HNRNPC, KRT18, PARN, UBC, PPY, DNAJB6, SGMS2, FXYD1, ADAT1, TRIM49, TIMM9, B3GALT5, LRTOMT, NUP54, SLC5A4,
TGFBR3L, CCDC91, KIAA0586, GPBP1L1, CNNM3, LRRC51, IQCN, OOSP4A, FAM236C, CFAP144, CT45A8, GML, SLC19A2, CEACAM21, SCTR, SLC38A4, TRPC5OS, REPS1, BTN3A2, COL4A2, ATP13A1, C1QTNF1, ATP5IF1, OPN1MW3, SLC35H1,
CCP110, HLA-DQA1, MSRA, DNPEP, LMOD3, IL36R, SSR2, WDR45, BANK1, AMER2, DISP1, IFNG, ZFC3H1, TPO, SPON1, TRDN, ARHGEF10L, FBLN7, GPR22, ZNF714, OR6Y1, TRPC6, CELF2, NDRG4, FSBP,
CDK1, PCK1, ATP5PB, FMC1-LUC7L2, OR52N1, SNRPD2, PRSS37, FCRLA, ZC3H12D, RAD54L, AQP9, MYO3B, RPL36A-HNRNPH2, GULP1, NEK9, MMP3, EIF3F, SPINT4, DCST2, DCST1, POLR1E, FNDC3B, CACYBP, PMEL, MGARP,
ZNF710, OR2AG1, PDE6H, FAM43A, HNF1A, ELOVL6, PHF11, PRAMEF33, SYT1, OR4L1, IRGM, OR4A15, MBOAT4, NEK7, EXOSC5, NUF2, PARP15, PROM2, GORASP2, VCL, BTN3A3, C1QTNF9, IMPG1, CXCL10, FAM204A,
PDCD1LG2, NRL, MBOAT2, KEL, CCDC167, TMSB15B, FGF9, SLC22A9, GRPR, GIMAP2, RCBTB2, ADA, LRRTM2, KLHDC7B, GPR33, ZNF79, MTARC2, TEKTL1, CHMP7, ITCH, CCDC70, AOC2, ACACB, PRPH2, MAPT,
SNW1, PCDHGA1, MKRN3, RARB, GPR18, NXNL1, FBXO39, ACSM4, BAG3, LAMP5, FAM114A2, CALD1, MMADHC, PPIP5K2, APOA1, PRDX5, EXOC6, ARSH, HERPUD2, ALDH16A1, SLC39A2, MFAP3, FOLR2, PNMA5, CCPG1,
NANOS1, SMAP1, IZUMO3, EQTN, SMOC2, SF3B3, RBBP4, ARID2, OR51B2, ING3, ACP2, COG4, WDPCP, S100G, TIMD4, SOAT1, CNTN3, LAMTOR3, RANGRF, SLC2A9, CLDN14, ERBIN, POLR1H, SELENOK, PIERCE2,
DEUP1, PPP4R3C, TMSB15C, GOLGA8B, WDR11, PSMD14, SLC38A9, DVL2, ARL14, TRIM26, ATXN1L, CDC14A, KRT77, HMGN5, DBF4, CUBN, OR1L4, G2E3, FANCD2, SIKE1, OR2A42, OR2Z1, DUXA, CYB5R4, PIK3CA,
OR51B6, OR2L5, ANAPC15, HSPA2, SYNPR, ACSL5, FLAD1, SLCO1B3-SLCO1B7, MINAR1, SSU72L3, MAGT1, GPR61, TRAK1, AARD, FBXO46, PATE4, RPS23, HOXD1, CLPB, GEMIN6, OR51I2, KRTAP9-6, PRPF19, GNRH2, ADAT3,
GANAB, UCN3, SLC16A6, CASP8, EHD3, EGFL6, FGD3, AGTR2, ZNF284, SRSF7, CAPN14, UTP23, CYP3A7-CYP3A51P, THG1L, TAF1A, F5, OR2T2, N4BP2L2, TUBA1A, DCT, SCN1A, TRAK2, ANP32A, BPIFB1, OR2V2,
MGST1, SH2D3C, EXOSC8, TMX1, DCAF11, ZNF649, OR5A2, SLC10A2, UXT, AFF1, UBE2A, CRLS1, PCDHB3, CFHR5, KLHL38, LCA5, CCNG1, FAR1, DEPDC7, PPM1B, OPN5, OCLN, OR52E1, HOXC12, RCAN2,
H3-7, SPDYE13, KCTD14, NT5DC1, COMMD10, OR10J1, AKAP11, EYA1, HOXB2, EFR3A, VCX, CDKN1B, VGLL1

Gene list: PITX3
paired-like homeodomain 3. This gene encodes a member of the RIEG/PITX homeobox family, which is in the bicoid class of homeodomain proteins. Members of this family act as transcription factors. This protein is involved in lens formation during eye development. Mutations of this gene have been associated with anterior segment mesenchymal dysgenesis and congenital cataracts. [provided by RefSeq, Jul 2008] (NCBI Entrez Gene Database, 5309)
Link: https://ncbi.nlm.nih.gov/gene/5309
